Organism: Homo sapiens
Source: miEAA, NPInter precursor

microRNAs (1):
- hsa-mir-29c

microRNA set: NONHSAG032291
